Disease: Bulbocavernosus Reflex, Decreased
Species: Homo sapiens
Database: DisGeNET, curated associations
UMLS: C0751468
Class: Finding

Associated genes (5):
- ABAT (4-aminobutyrate aminotransferase): score 0.30; CTD; 1 papers
- CHRNB2 (cholinergic receptor nicotinic beta 2 subunit): score 0.30; CTD; 1 papers
- PMP22 (peripheral myelin protein 22): score 0.30; CTD; 1 papers
- ATXN7 (ataxin 7): score 0.30; CTD; 1 papers
- TTPA (alpha tocopherol transfer protein): score 0.30; CTD; 1 papers
